autosomal recessive spinocerebellar ataxia 32
Danio rerio, Alliance of Genome Resources disease annotations

An autosomal recessive cerebellar ataxia characterized by onset of gait ataxia in the second or third decade of life that has material basis in homozygous or compound heterozygous mutation in the PRDX3 gene on chromosome 10q26.

Identifier: DOID:0070413
Synonyms: SCAR32
Parent terms: is a autosomal recessive cerebellar ataxia
Evidence codes: IEA electronic annotation; TAS traceable author statement

Associated genes (1):
- prdx3 (peroxiredoxin 3): implicated, TAS PMID:38837640 | implicated via orthology, IEA based on PRDX3 (Hsa), Prx3 (Dme)
